PD070972
Homo sapiens, Probes & Drugs

Targets (8):
- KDM4E (lysine demethylase 4E): biochemical pActivity 4.4
- ALDH1A1 (aldehyde dehydrogenase 1 family member A1): biochemical pActivity 4.45
- CYP3A4 (cytochrome P450 family 3 subfamily A member 4): biochemical pActivity 5.0
- CHRM1 (cholinergic receptor muscarinic 1): biochemical pActivity 4.95
- NFKB1 (nuclear factor kappa B subunit 1): biochemical pActivity 5.45
- THPO (thrombopoietin): biochemical pActivity 5.6
- PKM (pyruvate kinase M1/2): biochemical pActivity 7.5
- CYP1A2 (cytochrome P450 family 1 subfamily A member 2): biochemical pActivity 5.7
